Organism: Drosophila melanogaster
Source: Alliance of Genome Resources curated wild-type expression

Genes expressed here (1):
- l(2)Mai179: (adult stage, in situ reporter) PMID:30315165

Structure: ITP and CRY expressing LNd neuron
LNd neuron of the adult brain characterized by the expression of ion transport peptide (ITP) and cryptochrome (CRY) (Schubert et al., 2018). From the cell body in the anterior ventrolateral protocerebrum (AVLP), the neuron projects medially around the anterior optic tract (AOT) and dorsally along the surface of the lateral horn (LH) (Schubert et al., 2018). At the posterior surface of the LH, the neuron branches (Schubert et al., 2018). One main branch projects towards the medulla, via the posterior lateral protocerebrum (PLP) and the accessory medulla (AME), with extensive further branching (Schubert et al., 2018). The other main branch innervates the superior neuropils (Schubert et al., 2018). Projections from both hemispheres overlap in the superior medial protocerebrum (SMP) (Schubert et al., 2018). There is one of these cells per hemisphere (Schubert et al., 2018).
Identifier: FBbt:00047189
Synonyms: ITP and CRY positive LNd neuron; ITP expressing LNd neuron; ITP positive LNd neuron; ITP+ CRY+ LNd neuron; ITP+ LNd neuron; ITP+/CRY+ LNd neuron
Parent terms: is a LNd neuron; is a adult visual projection neuron; is a LN ITP neuron; is a accessory medulla neuron
